Organism: Homo sapiens
Source: Harmonizome dataset Pathway Commons Protein-Protein Interactions
Set type: interacting protein
Association: protein-protein associations from low-throughput or high-throughput protein-protein interaction data
Measurement: association by data aggregation

Genes (589):
PNN, RAB11A, RBM14, NARS2, EIF4H, YTHDF3, RAC1, MTDH, BUD23, ERI1, CPNE1, PCBP2, SART1, HARS1, EXOSC5, PIP4K2A, PGD, ACLY, NOLC1, PTBP3, UBAP2L, RPRD1B, RPS4Y2, TARDBP, RBM10,
G3BP1, MARS1, CDC42BPB, LONP1, RACK1, PRRC2A, RPN1, SFPQ, SRSF7, POLR3E, DIS3, HNRNPAB, RPL23, EIF2S1, EPB41L2, RPS27, IPO7, LRRC47, AKAP8, TUBA1C, HARS2, TCP1, FXR1, PPP1R10, RPS15A,
HLA-B, CDK1, TRMT61A, RPS2, HEXIM2, ARIH2, SRP14, LDHA, RPS3, EIF3C, U2SURP, EXOSC6, ASPH, NOB1, MCM3, SCAF4, SF3B5, RBM39, GTF2E2, EPB41L5, PLOD1, GTPBP1, TFB2M, H1-0, EIF3F,
SSB, RABL6, DPY30, KHSRP, RECQL, H1-10, GTPBP10, NRF1, CAND1, CCT7, EIF3D, EHHADH, CCT3, MRPS12, NME1, RCC1, NEK6, PRMT1, H4C6, GRB7, TSN, HNRNPA0, CD44, ABCF1, SND1,
HMGB1, RPS24, IMP3, P4HB, LAD1, RPL36A, MAP4K4, PSPC1, KPNB1, DECR2, HMGB3, DDX55, HNRNPL, GEMIN5, FN1, HSPA1B, AUH, VPS4B, A1CF, BPIFC, POLR2B, EIF3A, DHRS2, RPS23, TRMT112,
HS2ST1, KPNA2, CLDN3, LRRC59, ITGA3, COPB1, RPL24, MRM1, WASHC2C, CNP, SF3B1, TIAL1, DHX15, SNRPA, MRPS9, GAR1, IK, HKDC1, CPSF6, SNRPA1, AP3S1, ADD1, EIF4E, RPS11, POLRMT,
POP4, SNRPD2, XRCC5, HNRNPK, RPL23A, LARP1, FLNC, USP10, PRKDC, MSH6, TJP1, HNRNPM, TRIM25, MYL6B, PARP1, RPL26L1, EIF2S2, POLR2E, YTHDF1, SERBP1, DNM2, LUC7L2, HEXIM1, NELFB, LSM1,
DDX21, RPS26, SLK, TFPI, SLIRP, ILF3, PPP1CA, ABT1, SRSF6, POLR2H, SSRP1, SNRPE, VSNL1, SRSF11, ACTN1, NME2, BYSL, RBM42, PUF60, PLEC, ANXA6, U2AF2, GPKOW, CHCHD1, DBR1,
CAPZA1, LUC7L3, RNMT, SRSF5, MYH9, FBL, RANGAP1, SF3B2, AP3D1, GTF2E1, H1-5, RBM15, SNRNP70, DDX5, VARS2, RTRAF, DAZAP1, SYNCRIP, EZR, ARF5, RAB5C, FUS, MTREX, PES1, SRP54,
IGF2BP2, SNRPB2, MYL12A, CKAP5, HNRNPLL, LRRFIP1, DDX39B, RAC2, TSLIG3B, DHX16, SPTAN1, RPS14, HLA-A, RPL8, MX1, PRPF19, POP1, CTNND1, IGF2BP1, PEG10, CDC5L, DNAH1, ARL4D, FMR1, RPP38,
LARS1, ACTG1, POLR1C, GUF1, KIF5B, TRIM28, RBMX, MYH14, METTL1, FUBP1, CLTC, PDF, EIF3B, RAB7A, POLR3A, RPS8, LSM14B, HNRNPR, NSUN2, MGME1, CDC42, COBLL1, POLR3D, POLR3C, TRMT2A,
NFATC2IP, XRN2, PECR, GTF2B, TOX4, SRRT, EIF4A1, CAMSAP3, USP7, RPS7, FLNB, DDX1, LRRC57, RPL31, RPL27A, SF3B3, PLXNB2, CD81, SEPTIN7, HNRNPA1, SPTBN1, SMU1, RHOG, MSH2, SPATS2L,
PRRC1, G3BP2, CHMP4B, SRP68, TRA2B, DDX54, ARRB1, FHOD1, ITGA6, THRAP3, ZC3HAV1, ME2, RPL5, H1-4, CIRBP, SMARCC1, EIF2S3, COPZ1, SRSF3, EIF3L, PCBP1, H3-3A, IMPDH2, HNF4A, TIA1,
SRSF1, RSL1D1, MICU1, ARHGEF7, HNRNPDL, NOC4L, SHMT2, ZRANB2, LSM14A, NUDT21, CFL1, MAGED2, EIF4G1, RPS9, RPL26, HSPA8, EIF4B, CCT6A, MYO1D, ARF1, RAB1A, ANKRD30B, CNN2, TSLIG3A, ACOT9,
HMGB2, DDX3Y, POLR2C, FUBP3, MPHOSPH10, SNRPC, THUMPD1, DHX38, RBM3, SUPV3L1, DDX6, FARP1, SNRNP200, TBL2, TSLIG2, IQGAP2, STX3, SREK1, RPS25, HNRNPH3, RXRB, EIF5B, MYBBP1A, SRSF9, SRSF4,
DYNC1LI1, ABO, RBM19, DTYMK, MARCKSL1, AIMP1, ITGB4, DDX18, ILF2, ANXA11, RPS18, SUB1, ATIC, NARS1, ITGB1, TPD52, TUBB, UHRF1, LSM6, RFC1, DDX3X, ALKBH5, ACTB, DDX42, SNRPD3,
RPL17, PRP4K, LRPPRC, MATR3, ITGA2, EPRS1, CD46, CAPRIN1, FEN1, RPS10, TJP2, ZC3H4, TSR1, NPLOC4, ELAVL1, PLK1, DKC1, SAMHD1, DECR1, CSE1L, CSK, YTHDF2, NELFA, GRWD1, HNRNPA2B1,
MOGS, LYZ, EIF3E, API5, LSM7, RPS4X, NOP56, POP5, SF3A3, WASHC3, USP39, HNRNPA3, PBXIP1, RDX, EXOSC4, HNRNPF, FLNA, EWSR1, KARS1, AP2A1, MARK2, PRPF31, NELFE, MSN, MYL6,
ASF1A, BCLAF1, DDX47, SEPTIN9, AP2B1, RPP30, NUCLEOLIN, CALD1, CSDE1, NAA15, C19orf53, RRP12, TFAM, HSDL2, RPL35, CSNK2B, RPL38, RPS12, RALB, HNRNPD, DARS1, NOA1, RPS4Y1, U2AF1, PTGFRN,
TARS2, SRPRA, ASCC3, CCT4, EEF1E1, PEG3, ALYREF, PRKCI, XRCC6, CLPB, SRP72, CCT5, H1-2, LIG3, PTBP1, CPSF1, CCAR1, NAA38, RPS3A, PUS1, SUPT5H, RAB21, SSBP1, DUS3L, MARCKS,
WASHC4, TAF15, RPS29, SMURF2, FASTKD2, CPSF7, HNRNPU, ADD3, MTHFD1L, TRAPPC3, RARS1, TMEM214, RFC4, APEX1, IQGAP1, PRPF6, IFIT5, CCDC124, MAP4, DRG1, CPSF2, DDX46, NELFCD, LSM3, UBC,
TOP1, EFTUD2, NONO, DHX9, ACTN4, AIMP2, HADHB, POLD1, PABPN1, MTHFD1, PRPF8, SNX2, RPS13, PUS7, MCM5, QARS, KHDRBS1, SGPL1, NACA, CD9, DDX17, NXF1, HNRNPH1, SDAD1, GTF2I,
RBM27, SRP9, CWF19L1, NOP9, IARS1, HSPA9, RTCA, RBM12, SF3A1, SEPTIN11, RAB8A, ESF1, SRSF2, RPS28, SEPTIN2, LSM2, GET4, SARNP, RHOC, RPS6, EMG1, ZNF787, NMT1, STRAP, RPL3,
HDLBP, RTCB, RPS17, XRCC1, DNAJC9, TRMT6, IGF2BP3, SNRPD1, RAB5B, RPL22, RUVBL1, ZC3H15, CCT2, LUC7L

Gene set: EML4
echinoderm microtubule associated protein like 4. This gene is a member of the echinoderm microtubule associated protein-like family. The encoded WD-repeat protein may be involved in microtubule formation. Abnormal fusion of parts of this gene with portions of the anaplastic lymphoma receptor tyrosine kinase gene, which generates EML4-ALK fusion transcripts, is one of the primary mutations associated with non-small cell lung cancer. Alternative splicing of this gene results in two transcript variants. [provided by RefSeq, Jan 2015] (NCBI Entrez Gene Database, 27436)
Link: http://www.ncbi.nlm.nih.gov/gene/27436
